Set: E12.5 kidney RetEGFP positive population FACSed and RNA-seqed
Species: Homo sapiens
Database: Enrichr library Enrichr Users Contributed Lists 2020
Set type: gene lists contributed by users
Resource: https://maayanlab.cloud/Enrichr

Genes (400):
ELMO3, USP33, LRP6, CAST, RALB, HSD17B4, SSBP2, SLC31A1, TMEM167B, CBFA2T2, PDE8B, FAM168A, BROX, ARFIP1, SPTLC1, TMED5, CTSB, ABI1, VWA2, GSK3B, RHPN2P1, S100A16, CHP1, TMEM18, AFM,
IKBKG, ABCD3, ARHGAP18, SLC27A1, MARF1, TCEANC, SLC25A44, GGH, RNF103-CHMP3, WDFY3, GNA13, ATG4C, RRN3P2, GPKOW, RUFY1, EXOC6, PIK3C3, CASP7, RNF167, PDCD6IP, TCF7L1, RRN3, BMPR1B, CD81, STAM2,
SACM1L, SEC22B, ZKSCAN1, PRKAR1A, IQGAP1, RAI14, DHRS3, FBXL5, LAMB1, PIAS3, LITAF, LCLAT1, TWF1, KANSL1, TFCP2, AP1B1, RAB32, ACBD5, NPTN, ANXA7, PHACTR4, APMAP, CTNNA1, NCOA3, EPS15,
MOB3B, SUCLG2, YOD1, ST6GALNAC2, CAT, GNAQ, CLCN4, ITGB1, DECR1, FBXO38, PPP1CB, MAFG, ARPIN, CMTM6, FAM234B, FUCA2, SENP7, SNX4, METTL15P1, MAML2, ADAM10, HSF2, PEX2, TMX3, ARNT,
LRRC57, CDC42SE1, TMEM263, SLC35F2, KANK1, F2R, NUB1, OSBPL9, DNAJC18, CR1, SEC31A, TRPM7, ERAP1, ZC3H7A, ANGEL2, LAMC1, DERL2, SPOP, CRBN, CAP1, DYRK1A, PLPP5, SPTY2D1, SLC11A2, ATP6V1B2,
BACE1, MTMR6, LARP4B, CPNE3, GNPDA1, DCAF11, TMEM161B, CMPK1, ZMYND11, CYB561A3, PLEKHA1, SCAMP1, MFN2, ACTR2, PLA2G4A, PPP2R5C, LYPLA1, EIF4G3, PPP6C, SGMS1, IRF2, ASB8, PCYT1A, GOLPH3L, ANKRD46,
SCAMP2, GPR160, PIGQ, GPBP1L1, PDHA1, DLST, NREP, RAB11B, NQO2, MAT2B, ELF1, TM7SF3, SPATA13, PLXNB2, PAN2, TBC1D14, IFNAR1, CLK1, UBE4A, WDFY1, IRF6, DKK3, ARL14EP, INO80C, FAM20B,
TRMT2B, IGSF5, PXYLP1, HNF1B, GFPT1, LPP, PEX3, MAGED2, OGDH, SORL1, RBMS3, TRAM1, SLC35B3, GOLGA1, GOSR1, WDR1, TOR4A, FBXO25, SLC16A5, CSTF2T, EFCAB14, MGRN1, PTPN13, PNISR, JAG1,
LRRC58, RAB31, CUX1, PNPLA8, VPS33A, FRAS1, TMEM170B, STX12, GNL3L, IDH3A, TBC1D23, COG7, PGM1, SEC24D, SDHD, PIAS1, DCAF8, ARGLU1, PDCL, CTSC, CGGBP1, NDUFS1, PDCL3, SSR1, FUNDC1,
RAB33B, COX15, NXT2, TMEM135, CR1L, SRPK2, PSEN1, WLS, TRPV4, RAB18, KRIT1, FBXO3, ASB13, DLD, TMEM150C, GID4, CYFIP2, FAM120A, ZC2HC1A, MTMR2, DNAJB12, RFT1, ANKFY1, F2RL1, PIK3R3,
ASAH1, RNF185, KANSL3, ACER3, ETFDH, SLC25A52, RNF19A, TBK1, ACP2, MYO1E, BCL10, YIPF6, COA5, PPP1R36, DUSP11, GSTT1, B3GLCT, TOR1B, RAB8B, ZNRF3, ZMYM5, ELK3, PPIC, SORBS2, ACADSB,
ALDH3A2, NT5DC1, RABGEF1, SEC23A, CERS2, ERLIN2, DPP4, NBR1, RAB38, SLC25A15, DDIT4L, ARAF, MAU2, PAPSS1, LPAR1, ACSL4, HMGN3, TMEM231, CD164, ARHGAP1, ANKMY2, STK17B, GLB1L2, PIGC, DPH6,
INAFM2, PPP1R15B, SPTAN1, ADAMTS16, STARD4, ATG13, SORBS3, ABI2, TOLLIP, DBT, JARID2, SDCBP, SSH3, TPD52, GHITM, LYSMD3, RBBP9, NNT, ARFGAP3, TMEM168, UFL1, SIRAL2, LDHB, SPTBN1, NDRG3,
ATF2, CREBBP, NCSTN, MAP7, GIGYF2, SLC25A36, CCDC50, PLS3, VPS11, USP46, MOSPD1, GAK, CHMP3, UBE2H, PJA2, TMX2, STXBP3, NUS1, NET1, DCTN4, SLC10A3, GCA, GSTZ1, SRSF5, PPT1,
PLS1, SYNJ2BP, SH3BGRL2, OAT, RNF14, CDADC1, SLC39A9, METTL15, PDXK, EPN2, SMIM15, SERINC1, TMEM127, ZMPSTE24, PRKAA1, SEC23B, USO1, ATG14, SFT2D2, LARP4, SESTD1, FAR1, KDELR2, FLNB, LIMD1,
NUMB, SEL1L, LIN7C, MIER3, HBP1, AP5M1, PCYOX1, WDR20, SLC25A51, CDIP1, SLC35A1, RAB5B, NSD1, MAP4K3, ATXN3, SIAE, VIPAS39, GCNT3, LRP4, ACO1, BSDC1, SPIN1, PYGB, CDH1, RHPN2
